Generalized neonatal hypotonia
Homo sapiens, Enrichr library DisGeNET

Set type: genes associated with a disease
Resource: https://www.disgenet.org

Genes (11):
- COG4 (component of oligomeric golgi complex 4)
- FIG4 (FIG4 phosphoinositide 5-phosphatase)
- PEX10 (peroxisomal biogenesis factor 10)
- PEX12 (peroxisomal biogenesis factor 12)
- PEX16 (peroxisomal biogenesis factor 16)
- PEX2 (peroxisomal biogenesis factor 2)
- PEX26 (peroxisomal biogenesis factor 26)
- PEX3 (peroxisomal biogenesis factor 3)
- PEX6 (peroxisomal biogenesis factor 6)
- PLOD1 (procollagen-lysine,2-oxoglutarate 5-dioxygenase 1)
- VAC14 (VAC14 component of PIKFYVE complex)
